Organism: Homo sapiens
Source: miEAA, miRWalk GO mature

microRNAs (56):
- hsa-let-7b-5p
- hsa-let-7c-5p
- hsa-miR-101-3p
- hsa-miR-106b-3p
- hsa-miR-106b-5p
- hsa-miR-107
- hsa-miR-124-3p
- hsa-miR-128-3p
- hsa-miR-130b-3p
- hsa-miR-132-3p
- hsa-miR-138-5p
- hsa-miR-148b-3p
- hsa-miR-149-5p
- hsa-miR-17-5p
- hsa-miR-181a-5p
- hsa-miR-181b-5p
- hsa-miR-181c-5p
- hsa-miR-182-5p
- hsa-miR-185-5p
- hsa-miR-18a-5p
- hsa-miR-192-5p
- hsa-miR-193b-3p
- hsa-miR-199a-5p
- hsa-miR-199b-5p
- hsa-miR-19b-3p
- hsa-miR-20a-5p
- hsa-miR-20b-5p
- hsa-miR-215-5p
- hsa-miR-216a-5p
- hsa-miR-217-5p
- hsa-miR-221-3p
- hsa-miR-25-3p
- hsa-miR-296-3p
- hsa-miR-29b-3p
- hsa-miR-30a-5p
- hsa-miR-30e-5p
- hsa-miR-32-5p
- hsa-miR-320a-3p
- hsa-miR-331-3p
- hsa-miR-335-5p
- hsa-miR-33a-5p
- hsa-miR-34a-5p
- hsa-miR-424-5p
- hsa-miR-449a
- hsa-miR-449b-5p
- hsa-miR-484
- hsa-miR-519c-3p
- hsa-miR-615-3p
- hsa-miR-652-3p
- hsa-miR-744-5p
- hsa-miR-769-3p
- hsa-miR-9-5p
- hsa-miR-92a-3p
- hsa-miR-93-5p
- hsa-miR-98-5p
- hsa-miR-99b-5p

microRNA set: GO0032007 negative regulation of tor signaling cascade
